Organism: Mus musculus
Source: miEAA, miRWalk GO mature

microRNAs (4):
mmu-miR-124-3p, mmu-miR-425-5p, mmu-miR-122-5p, mmu-miR-301b-3p

microRNA set: GO0009083 branched chain family amino acid catabolic process
